# positive regulation of protein localization

Organism: Caenorhabditis elegans
Source: Gene Ontology annotations
Aspect: biological process
Evidence codes: IMP mutant phenotype

Any process that activates or increases the frequency, rate or extent of a protein localization.

Genes annotated directly (1):
- pat-4 (Integrin-linked protein kinase homolog pat-4): involved in, IMP (occurs in body wall musculature; has input unc-112) PMID:24692564

Further genes annotated to more specific terms (63):
tomm-7, rod-1, cnt-1, egg-1, npl-4.1, air-1, vhp-1, wdr-48, unc-104, dkf-1, gex-3, snpn-1, spdl-1, wdr-20, wve-1, emb-9, pdf-1, egg-2, arf-6, plc-1, F10C2.5, egg-3, asna-1, ulp-4, adbp-1,
ufd-1, cdk-5, aex-4, fsn-1, prmt-1, nfm-1, bbs-8, ndc-80, mig-14, cbd-1, egg-4, glo-2, T02G5.3, wrm-1, ric-7, frpr-18, egg-5, W09G3.8, flp-2, vps-35, erm-1, lab-1, knl-1, bub-1, aak-2,
gar-3, grdn-1, pmk-1, cye-1, sma-9, dpy-23, F19C7.8, cdk-2, cyd-1, lin-40, zyg-1, zwl-1, chs-1

Identifier: GO:1903829
Synonyms: positive regulation of cellular protein localisation; positive regulation of cellular protein localization; up regulation of cellular protein localisation; up regulation of cellular protein localization; up-regulation of cellular protein localisation; up-regulation of cellular protein localization
Parent terms: is a regulation of protein localization; is a positive regulation of biological process
Regulates: positively regulates intracellular protein localization
Child terms with annotated genes: positive regulation of protein transport (20); positive regulation of protein localization to nucleus (14); positive regulation of protein localization to synapse (4); positive regulation of protein localization to cilium (3); positive regulation of protein localization to mitochondrion (1); positive regulation of protein localization to cell periphery (13); positive regulation of protein localization to centrosome (3); positive regulation of asymmetric protein localization involved in cell fate determination (2); positive regulation of protein localization to kinetochore (7); positive regulation of protein localization to membrane (8); positive regulation of protein localization to endosome (2); positive regulation of protein localization to cell surface (2)
